GO term: regulation of protein catabolic process
Species: Candida albicans SC5314
Database: Gene Ontology annotations
Description: Any process that modulates the frequency, rate or extent of the chemical reactions and pathways resulting in the breakdown of a protein by the destruction of the native, active configuration, with or without the hydrolysis of peptide bonds.
Identifier: GO:0042176
Synonyms: regulation of cellular protein breakdown; regulation of cellular protein catabolic process; regulation of cellular protein catabolism; regulation of cellular protein degradation; regulation of protein breakdown; regulation of protein catabolism
Parent terms: is a regulation of catabolic process; is a regulation of protein metabolic process
Regulates: regulates protein catabolic process
Child terms with annotated genes: negative regulation of protein catabolic process (6); positive regulation of protein catabolic process (9); regulation of proteasomal protein catabolic process (11); regulation of protein catabolic process in the vacuole (1); regulation of ubiquitin-dependent protein catabolic process (11)
Aspect: biological process
Evidence codes: IEA electronic annotation

Genes annotated directly (3):
- RPN2 (proteasome regulatory particle base subunit): acts upstream of or within, IEA
- RPN1 (proteasome regulatory particle base subunit): acts upstream of or within, IEA
- RPN3 (proteasome regulatory particle lid subunit): acts upstream of or within, IEA

Further genes annotated to more specific terms (15):
CAALFM_C109910CA, CDC20, TOR1, TRY3, CAALFM_C109610WA, CDH1, CAALFM_C304870WA, UBP6, CDC28, STP2, CAALFM_C400460CA, OFD1, CAALFM_C505460CA, STP1, CAALFM_CR00110WA
